Set: cyclic nucleotide biosynthetic process (GO:0009190)
Species: Danio rerio
Database: FishEnrichr library GO Biological Process 2018
Set type: genes annotated to a Gene Ontology biological process

Genes (9):
- gc2 (guanylyl cyclase 2)
- gucy2ca (guanylate cyclase 2Ca)
- gucy2d (guanylate cyclase 2D, retinal)
- gucy2f (guanylate cyclase 2F, retinal)
- gucy2g (guanylate cyclase 2g)
- npr1a (natriuretic peptide receptor 1a)
- npr2 (natriuretic peptide receptor 2)
- si:ch73-139e5
- si:dkey-37g12
